Organism: Caenorhabditis elegans
Source: Gene Ontology annotations
Aspect: biological process
Evidence codes: IBA biological aspect of ancestor; IMP mutant phenotype

Genes annotated directly (1):
- dif-1 (Protein dif-1): involved in, IMP PMID:7774589; IBA

Further genes annotated to more specific terms (43):
mpc-1, tin-13, T10F2.2, sfxn-1.4, tin-44, haf-1, sfxn-1.3, vdac-1, timm-17B.2, F11C1.1, wah-1, tomm-20, slc-25A29, timm-23, C47G2.3, F53A3.7, tin-10, C16C10.1, Y94A7B.11, tomm-70, F45G2.8, sfxn-5, dnj-21, ZK616.2, romo-1,
tin-9.1, C34C12.8, tomm-40, R04F11.5, sfxn-2, sfxn-1.5, tomm-22, F56B3.11, tomm-7, F32B4.2, hsp-60, sfxn-1.2, F42H10.2, mpc-2, ZK616.3, sfxn-1.1, scpl-4, timm-17B.1

GO term: mitochondrial transport
Transport of substances into, out of or within a mitochondrion.
Identifier: GO:0006839
Parent terms: is a intracellular transport
Child terms with annotated genes: mitochondrial transmembrane transport (32); mitochondrial protein import pathway (30)
